# 19118092-Table6

Organism: Homo sapiens
Source: Harmonizome dataset GeneSigDB Published Gene Signatures
Set type: PubMedID
Association: gene-PubMedID associations by PubMedID of publication reporting gene signature
Measurement: association by data aggregation

Genes (13):
ADAM19, ADAM1A, CASP12, CD44, CD72, COL13A1, DNAJB3P, MMP13, NCF2, SERPINA1, SERPINA6, TGFBI, TLL1

Study: PMID:19118092
Link: http://genesigdb.org/genesigdb/signaturedetail.jsp?signatureId=19118092-Table6
